# neonatal lethal pontocerebellar hypoplasia, hypotonia, and respiratory insufficiency syndrome

Organism: Xenopus laevis
Source: Alliance of Genome Resources disease annotations
Evidence codes: IEA electronic annotation

A syndrome that is characterized in infants showing respiratory insufficiency and almost no spontaneous movement at birth, usually requiring mechanical ventilation and admission to the neonatal intensive care unit and that has material basis in compound heterozygous mutation in the ATAD3A gene on chromosome 1p36.33.

Associated genes (2):
- atad3a.L (ATPase family, AAA domain containing 3A L homeolog): implicated via orthology, IEA based on ATAD3A (Hsa)
- atad3a.S (ATPase family, AAA domain containing 3A S homeolog): implicated via orthology, IEA based on ATAD3A (Hsa)

Identifier: DOID:0081396
Synonyms: PHRINL; PHRINL syndrome
Parent terms: is a autosomal recessive disease; is a pontocerebellar hypoplasia; is a respiratory failure; is a syndrome; is a Muscle Hypotonia
